Compound: Cytidine 3'-monophosphate
Species: Homo sapiens
Database: Probes & Drugs

Targets (6):
- CYP3A4 (cytochrome P450 family 3 subfamily A member 4): biochemical pActivity 5.1
- KMT2A (lysine methyltransferase 2A): biochemical pActivity 4.4
- MEN1 (menin 1): biochemical pActivity 4.4
- RNASE1 (ribonuclease A family member 1, pancreatic): biochemical pActivity 4.7
- SRN: biochemical pActivity 4.55
- THRB (thyroid hormone receptor beta): biochemical pActivity 4.15
